Disease: long COVID
Species: Rattus norvegicus
Database: Rat Genome Database disease ontology annotations
Description: A Coronavirus infectious disease that is characterized by long-term persistent and fluctuating symptoms, in individuals with COVID-19, persisting beyond three to four weeks, including the loss of the ability to smell and taste, breathlessness, fatigue, difficulty in breathing, difficulty concentrating, memory loss, confusion, headache, heart palpitations, chest pain, pain with deep breaths, dizziness, and tachycardia.
Identifier: DOID:0080848
Synonyms: chronic COVID-19; LONG COVID-19; PASC; post-acute sequelae of SARS-CoV-2 infection; POST-COVID-19 DISORDER; post-COVID syndrome
Parent terms: is a Coronavirus infectious disease
Evidence codes: ISO sequence orthology

Genes annotated directly (2):
- Nlrp3 (NLR family, pyrin domain containing 3): ISO from ClinVar PMID:33748830
- RT1-M3-1 (RT1 class Ib, locus M3, gene 1): ISO from ClinVar
